# apoptosis increased WBPhenotype:0000183

Organism: Caenorhabditis elegans
Source: WormEnrichr library RNAi Phenotypes WormBase 2018
Set type: genes associated with a phenotype

Genes (143):
- cyk-4 (Rac GTPase-activating protein 1)
- rpn-6.1 (putative 26S proteasome regulatory subunit rpn-6.1)
- ifg-1 (MIF4G domain-containing protein)
- usp-48 (Ubiquitin carboxyl-terminal hydrolase usp-48)
- him-8 (C2H2-type domain-containing protein)
- zim-1 (C2H2-type domain-containing protein)
- mes-3 (Polycomb protein mes-3)
- rpl-4 (Large ribosomal subunit protein uL4)
- skr-10 (Skp1-related protein)
- tads-1 (Replication termination factor 2)
- srlf-35 (SXP/RAL-2 family protein Ani s 5-like cation-binding domain-containing protein)
- ned-8 (Ubiquitin-like protein NEDD8)
- lsd-1 (Lysine-specific histone demethylase)
- npp-7 (RanBP2-type domain-containing protein)
- C16C8.14 (Ubiquitin-like domain-containing protein)
- ints-6 (VWFA domain-containing protein)
- skr-2 (Skp1-related protein)
- cap-1 (F-actin-capping protein subunit alpha)
- cul-1 (Cullin-1)
- cbp-1 (Protein cbp-1)
- skr-1 (Skp1-related protein)
- rfl-1 (NEDD8-activating enzyme E1 catalytic subunit)
- mdt-15 (Mediator of RNA polymerase II transcription subunit 15)
- rpn-1 (26S proteasome non-ATPase regulatory subunit 2)
- pmk-3 (Mitogen-activated protein kinase pmk-3;mitogen-activated protein kinase)
- cyk-7 (Cytokinesis defective protein 7)
- met-1 (Histone-lysine N-methyltransferase)
- ser-3 (G-protein coupled receptors family 1 profile domain-containing protein)
- C01B9.1 (DUF38 domain-containing protein)
- ced-9 (Apoptosis regulator ced-9)
- swsn-7 (ARID domain-containing protein;SWI/SNF chromatin remodeling complex subunit swsn-7)
- ubq-1 (Ubiquitin-related)
- zim-3 (C2H2-type domain-containing protein)
- iff-1 (Eukaryotic translation initiation factor 5A;Eukaryotic translation initiation factor 5A-1;Translation elongation factor IF5A C-terminal domain-containing protein)
- uba-1 (E1 ubiquitin-activating enzyme)
- him-17 (High Incidence of Males (increased X chromosome loss))
- apn-1 (Apurinic-apyrimidinic endonuclease)
- rpn-7 (26S proteasome non-ATPase regulatory subunit 6)
- Y23H5A.2 (Cnn_1N domain-containing protein;t-SNARE coiled-coil homology domain-containing protein)
- F21D5.7 (Signal recognition particle 54 kDa protein)
- wdr-5.1 (WD repeat-containing protein wdr-5.1)
- asb-1 (ATP synthase F(0) complex subunit B1, mitochondrial)
- sqst-5 (ZZ-type domain-containing protein)
- ubc-9 (SUMO-conjugating enzyme UBC9)
- skr-9 (Skp1-related protein)
- nhr-181 (Nuclear Hormone Receptor family)
- spr-5 (Lysine-specific histone demethylase 1)
- dut-1 (dUTP diphosphatase)
- gla-3 (C3H1-type domain-containing protein)
- tpst-2 (Putative protein-tyrosine sulfotransferase)
- T02H6.11 (Cytochrome b-c1 complex subunit 7)
- ula-1 (NEDD8-activating enzyme E1 regulatory subunit)
- tba-1 (Tubulin alpha chain)
- met-2 (Histone-lysine N-methyltransferase met-2)
- C09G4.4 (uncharacterized protein)
- ape-1 (Apoptotic enhancer 1 protein)
- zim-2 (C2H2-type domain-containing protein)
- W09C3.3 (Methyltransferase FkbM domain-containing protein)
- scc-2 (Nipped-B-like protein scc-2)
- paa-1 (putative serine/threonine-protein phosphatase PP2A regulatory subunit)
- szy-4 (Suppressor of ZYg-1)
- snfc-5 (SWI/SNF Subunit INI1 DNA binding domain-containing protein)
- efr-3 (Protein EFR3 homolog)
- lin-41 (Protein lin-41)
- nud-1 (Nuclear migration protein nudC)
- tfg-1 (Protein tfg-1)
- ints-4 (Integrator complex subunit 4/Protein SIEL C-terminal Ig-like domain-containing protein)
- dyn-1 (Dynamin)
- set-1 (Histone-lysine N-methyltransferase set-1;SET domain-containing protein)
- snr-1 (Small nuclear ribonucleoprotein Sm D3)
- hpl-1 (Chromobox protein homolog hpl-1)
- mev-1 (Succinate dehydrogenase cytochrome b560 subunit, mitochondrial)
- ani-2 (Anillin-like protein 2)
- cgh-1 (ATP-dependent RNA helicase cgh-1)
- rba-1 (putative histone-binding protein rba-1)
- rad-50 (DNA repair protein rad-50;Zinc-hook domain-containing protein)
- lin-53 (putative histone-binding protein lin-53)
- rnp-4 (RNA-binding protein rnp-4)
- rbx-1 (RING-box protein 1)
- crn-1 (Flap endonuclease 1)
- set-17 (Histone-lysine N-methyltransferase set-17)
- gck-1 (Germinal center kinase 1;non-specific serine/threonine protein kinase)
- xpc-1 (XPC (Xeroderma Pigmentosum group C) DNA repair gene homolog)
- C16C8.20 (Ubiquitin-like domain-containing protein)
- bmk-1 (Kinesin-like protein)
- mrg-1 (Mortality factor related protein 1)
- ran-1 (GTP-binding nuclear protein ran-1)
- tba-4 (Tubulin alpha chain)
- tba-2 (Tubulin alpha-2 chain)
- icd-1 (Transcription factor BTF3 homolog)
- cpb-3 (Cytoplasmic polyadenylation element-binding protein 3)
- car-1 (Protein LSM14 homolog car-1)
- skr-8 (Skp1-related protein)
- spk-1 (Serine/threonine-protein kinase spk-1)
- kin-19 (Casein kinase I isoform alpha)
- syp-1 (uncharacterized protein)
- rpn-2 (26S proteasome non-ATPase regulatory subunit 1)
- mog-7 (GCF C-terminal domain-containing protein)
- air-1 (Aurora kinase)
- mes-4 (Histone-lysine N-methyltransferase mes-4)
- clec-149 (C-type lectin domain-containing protein)
- ule-1 (Chitin-binding type-2 domain-containing protein)
- his-24 (Histone 24)
- emc-2 (ER membrane protein complex subunit 2)
- vha-17 (V-type proton ATPase subunit e)
- Y76B12C.6 (TPR_REGION domain-containing protein)
- mes-2 (Histone-lysine N-methyltransferase mes-2)
- let-607 (CREB-H transcription factor homolog let-607)
- mep-1 (MOG interacting and ectopic P-granules protein 1)
- drh-3 (Helicase ATP-binding domain-containing protein)
- gst-5 (glutathione transferase;putative glutathione S-transferase 5)
- pch-2 (Putative pachytene checkpoint protein 2)
- rad-51 (DNA repair protein RAD51 homolog)
- mpz-4 (PDZ domain-containing protein)
- hpl-2 (Chromobox protein homolog hpl-2)
- R05D3.8 (Putative RNA-binding protein R05D3.8)
- ham-3 (SWI/SNF chromatin-remodeling accessory subunit 1)
- ubc-12 (NEDD8-conjugating enzyme ubc-12)
- hda-1 (Histone deacetylase 1)
- slc-36.3 (Amino acid transporter transmembrane domain-containing protein)
- rnr-2 (Ribonucleoside-diphosphate reductase small chain)
- erm-1 (Moesin/ezrin/radixin homolog 1)
- cep-1 (Transcription factor cep-1)
- K11D12.6 (BPTI/Kunitz inhibitor domain-containing protein)
- sna-3 (NADAR domain-containing protein)
- gldi-6 (Ubiquitin-like domain-containing protein)
- rfp-1 (E3 ubiquitin-protein ligase bre-1)
- rpn-3 (26S proteasome non-ATPase regulatory subunit 3)
- ugt-35 (glucuronosyltransferase)
- skr-7 (Skp1-related protein)
- rab-5 (small monomeric GTPase)
- set-2 (Histone-lysine N-methyltransferase set-2)
- xpa-1 (XPA C-terminal domain-containing protein)
- gld-2 (Poly(A) RNA polymerase gld-2;polynucleotide adenylyltransferase)
- hda-2 (Putative histone deacetylase 2)
- klf-1 (Kruppel-like factor 1)
- F28A10.1 (Methyltransferase FkbM domain-containing protein)
- ugt-34 (glucuronosyltransferase)
- snr-6 (putative small nuclear ribonucleoprotein E)
- mes-6 (Polycomb protein mes-6)
- cct-7 (T-complex protein 1 subunit eta)
- sop-2 (Polycomb protein sop-2;SAM domain-containing protein)
- cars-1 (Cysteine--tRNA ligase, cytoplasmic)
